GO term: protein targeting
Species: Candida parapsilosis CDC317
Database: Gene Ontology annotations
Description: The process of targeting specific proteins to particular regions of the cell, typically membrane-bounded subcellular organelles. Usually requires an organelle specific protein sequence motif.
Identifier: GO:0006605
Parent terms: is a establishment of protein localization
Child terms with annotated genes: protein targeting to membrane (2); protein targeting to vacuole (7); protein targeting to ER (2)
Aspect: biological process
Evidence codes: IEA electronic annotation

Genes annotated directly (2):
- TOM20 (Tom20p): acts upstream of or within, IEA
- CPAR2_808530 (translocon subunit): acts upstream of or within, IEA

Further genes annotated to more specific terms (9):
- CPAR2_202380 (uncharacterized protein)
- CPAR2_303960 (E2 ubiquitin-conjugating protein)
- CPAR2_101840 (RNA-binding signal recognition particle subunit)
- APE2 (metallo-aminopeptidase)
- LKH1 (bifunctional aminopeptidase/epoxide hydrolase)
- RSP5 (NEDD4 family E3 ubiquitin-protein ligase)
- SRP101 (Signal recognition particle receptor subunit alpha)
- VPS27 (ESCRT-0 subunit protein)
- VPS41 (Vps41p)
